NCIH2170
Homo sapiens, Harmonizome dataset DepMap CRISPR Gene Dependency

Lung Squamous Cell Carcinoma cell line (Cancer Dependency Map)

Link: https://depmap.org/portal/cell_line/ACH-000481
Set type: cell line
Association: gene-cell line associations by sensitivity of cell line to gene knockdown
Measurement: relative cell proliferation

Genes (327):
PTGER2, MMP14, TCAP, NADK, NID2, PAX9, PNMT, TUBA3E, OR4K13, KRTAP6-2, OR4A16, OR4N5, NPAP1, RAPGEFL1, GOLM1, ODAD1, TMEM232, SYT6, NDRG2, MIEN1, FADS3, NPR3, MCC, OR10H4, MAVS,
IKZF3, GNMT, C2orf42, SPANXN5, CHMP4A, KCNB2, ZFYVE19, OTUD7A, TMEM59L, GDF10, GALR1, FGD3, SIAH3, APBA1, CHURC1, PRF1, OR5AU1, OVOL2, TTBK1, OR6S1, DDO, VRTN, FBXL7, AP1M2, PRR15L,
LRIT3, IFIT2, SYNGAP1, ZXDB, PARP9, ST6GALNAC5, OLFM2, HTR1A, LGALS9C, CCN2, CLDN4, ATP13A3, PLPP1, RHO, CD180, ALDH3A1, TMEM200C, RPGRIP1, DZIP1L, FBLN7, THBS4, TMEM107, NMNAT2, FAM174A, CCDC8,
TPST2, BCAN, NXPH1, AREL1, TICAM2, LCE6A, MYLK3, PMFBP1, KDR, SPSB4, ECRG4, DNAAF2, TTC31, NKD1, OR8J3, PRSS35, OR10Q1, DLL4, ANKRD33, KRTAP23-1, LECT2, OPN1SW, DAPK2, S100A4, CXCR3,
PLCB2, CAPG, LNP1, FTMT, KCNA3, FAM3D, PROM2, TRDN, MFAP3L, OGFOD1, MYO7B, DACT2, CHIT1, SHCBP1L, PDLIM2, KRT74, VTCN1, WIPF2, VANGL2, ZP1, RANGRF, IL22RA1, MASP1, TMEM52B, CA3,
F11R, ERBB2, TSPAN8, LIMA1, PELI3, GJA1, MAPRE1, OR5A1, SLC4A10, TP53BP1, LMAN2L, DUSP23, ESM1, SMUG1, OR1I1, RFPL1, SLC9A5, RBP3, KRTAP4-6, TRIM43, NINJ1, PSD4, CHDH, CDCA2, PLEKHG4,
OXGR1, IREB2, H1-7, SUCO, ABCA7, ATP10A, KATNA1, OR4D11, SFTPD, MEA1, HSD3B2, AFAP1L2, NAXE, CCDC9B, OR51L1, SPATA12, INSRR, SLC12A1, SERPINE3, CASP14, INAVA, TLX1, PRKAR2B, NTF4, ANTXRL,
CYP2U1, XYLT1, SFRP4, RASSF6, CDKL1, PLD2, RASGRF2, PTGFRN, APOL6, FCN3, CARTPT, H1-8, ASIC1, HKDC1, NHLH2, SLC1A6, TAX1BP1, GGT5, OR10G2, IGDCC4, C1QTNF7, PLA2G4F, DOCK3, ZNF48, ELK1,
VIPAS39, CALCOCO1, KLHDC1, INPP5B, ZBTB3, CGRRF1, OR12D3, CCDC32, KLHDC7A, C14orf119, C4orf17, EVA1C, LAMB2, SPINT1, CKMT2, CA2, TSLIG3B, GOT1L1, OR2AP1, IGSF3, HPSE, TAC4, BBC3, CDH23, XAF1,
SLC30A5, RASSF2, FERMT3, EFNA1, NEBL, PTP4A1, GIPC2, CNP, TCEAL3, KLHL22, ISLR, TGM5, S100A5, GC, MARVELD2, GPSM3, RBL2, ZNF689, GRHL2, ANP32A, TMEM174, ADARB2, TMEM239, DEDD2, OR56A3,
MAST3, TRMT13, PF4V1, ZFHX2, RET, SDCBP2, WDR47, DCC, KLHL34, FTSJ1, PF4, UGT1A3, LTB4R, ZC2HC1C, HCAR1, TMEM229B, F2RL1, ZNF563, SMAD6, ANKS1A, GSG1, MAFG, PPP1R3E, CACHD1, VXN,
ACTBL2, WNT5A, ORMDL2, HLA-B, ZNF488, C1QL1, POTEC, CAVIN3, ACTG2, COL9A1, PMAIP1, CACNA1S, RPRD2, ERBB3, ELL3, CCNB1IP1, NFATC4, NKX6-2, BCL2L10, DCAF8L1, SOWAHC, NCOA4, PLP2, LMBRD1, CDC20B,
ADAM30, ZNF550, JPH1, SNX5, CUL7, PRUNE2, PTPRN2, APBB2, COQ10A, CDK18, KALRN, STXBP3, RSPH14, PRMT8, GOLGB1, AQP2, USHBP1, APBA2, FAM124A, SPMIP8, PHF11, CXCL1, TMEM200B, TROAP, NUDT12,
CTNNA3, OR5AP2
